Organism: Mus musculus
Source: Enrichr library MGI Mammalian Phenotype Level 4 2024
Set type: genes associated with a phenotype
Resource: http://www.informatics.jax.org/

Genes (48):
Actr5, Alg10, Ankmy2, Atp1b3, Bmp4, Creld1, Ctbp2, Dsp, Egr1, En1, Fhod3, Gbx2, Glmn, Gnb1l, Got2, Grhl2, Hibch, Ift43, Ift88, Ipo9, Junb, Mdh2, Mid1, Ndufb5, Nr4a2,
Nr6a1, Otx2, Pax3, Pcgf1, Pcnp, Pigq, Pole2, Ppp1r35, Rad9a, Rest, Rybp, Sass6, Slc30a9, Slc35b4, Slc39a4, Sptan1, Ssbp3, Sufu, Tcof1, Tmem67, Uqcc3, Vangl2, Wnt1

Gene list: Abnormal Midbrain Development MP:0003864
